Organism: Mus musculus
Source: Gene Ontology annotations
Aspect: biological process
Evidence codes: IEA electronic annotation; IGI genetic interaction; IMP mutant phenotype; ISO sequence orthology; ISS sequence or structural similarity

Genes annotated directly (6):
- Azin1 (antizyme inhibitor 1): involved in, ISO
- Cep120 (centrosomal protein 120): involved in, IMP PMID:25251415
- Cep295 (centrosomal protein 295): involved in, ISS; ISO
- Npm1 (nucleophosmin 1): acts upstream of or within, IGI with UniProtKB:Q28201 PMID:17015463
- Poc1a (POC1 centriolar protein A): acts upstream of or within, IMP PMID:26496357
- Rock2 (Rho-associated coiled-coil containing protein kinase 2): acts upstream of or within, IMP (positively regulates centrosome duplication) PMID:17015463 | involved in, IEA

GO term: positive regulation of centrosome duplication
Any process that increases the frequency, rate or extent of centrosome duplication. Centrosome duplication is the replication of a centrosome, a structure comprised of a pair of centrioles and peri-centriolar material from which a microtubule spindle apparatus is organized.
Identifier: GO:0010825
Parent terms: is a regulation of centrosome duplication; is a positive regulation of cell cycle process
Regulates: positively regulates centrosome duplication
